Gene set: PMC5354678-oncotarget-08-10531-s007.xlsx-Chea Up PIK3Ca Altered T Test s-Unnamed 11
Species: Homo sapiens
Database: Enrichr library Rummagene signatures
Study: PMC5354678
Set type: gene sets mined from supplementary tables of open-access papers
Resource: https://rummagene.com/

Labelled up (16):
- CNNM1 (cyclin and CBS domain divalent metal cation transport mediator 1)
- DSCAML1 (DS cell adhesion molecule like 1)
- FBXL16 (F-box and leucine rich repeat protein 16)
- FBXO31 (F-box protein 31)
- KRT15 (keratin 15)
- KY (kyphoscoliosis peptidase)
- LRRC4C (leucine rich repeat containing 4C)
- MMP16 (matrix metallopeptidase 16)
- MRS2 (magnesium transporter MRS2)
- POLR3E (RNA polymerase III subunit E)
- REL (REL proto-oncogene, NF-kB subunit)
- SYT17 (synaptotagmin 17)
- TMED1 (transmembrane p24 trafficking protein 1)
- TOMM7 (translocase of outer mitochondrial membrane 7)
- UNC45B (unc-45 myosin chaperone B)
- ZFTRAF1 (zinc finger TRAF-type and ring finger containing 1)
